RNA polymerase I preinitiation complex assembly
Bos taurus, Gene Ontology annotations

The formation of a large multiprotein-DNA complex that self-assembles on gene promoter through the sequential recruitment of the general initiation factors that compose the preinitiation complex (PIC) (which includes including UBF, SL1, RRN3 and TBP in human). The PIC engages RNA polymerase I on its DNA template strand and sparks polymerization of the first few RNA nucleotides.

Identifier: GO:0001188
Synonyms: RNA polymerase I transcriptional preinitiation complex assembly
Parent terms: is a transcription preinitiation complex assembly; part of transcription initiation at RNA polymerase I promoter
Aspect: biological process
Evidence codes: IEA electronic annotation; ISS sequence or structural similarity

Genes annotated directly (1):
- TAF1B (TATA-box binding protein associated factor, RNA polymerase I subunit B): involved in, IEA; ISS

Genes annotated directly: involved in, IEA (6):
SMARCA4 G3N2A6 TAF1C F1MP59 TBP SMARCB1
